Organism: Homo sapiens
Source: Enrichr library Orphanet Augmented 2021
Set type: genes associated with a disease
Resource: http://www.orphadata.org/

Genes (101):
- ADCK5 (aarF domain containing kinase 5)
- ADRM1 (ADRM1 26S proteasome ubiquitin receptor)
- ANTKMT (adenine nucleotide translocase lysine methyltransferase)
- ARHGDIA (Rho GDP dissociation inhibitor alpha)
- AURKAIP1 (aurora kinase A interacting protein 1)
- B3GAT3 (beta-1,3-glucuronyltransferase 3)
- BAD (BCL2 associated agonist of cell death)
- BSG (basigin (Ok blood group))
- CCDC124 (coiled-coil domain containing 124)
- CHMP1A (charged multivesicular body protein 1A)
- CHMP6 (charged multivesicular body protein 6)
- COASY (Coenzyme A synthase)
- COPE (coat protein complex I subunit epsilon)
- COX8A (cytochrome c oxidase subunit 8A)
- CPTP (ceramide-1-phosphate transfer protein)
- CYC1 (cytochrome c1)
- DGCR6L (DiGeorge syndrome critical region gene 6 like)
- DOHH (deoxyhypusine hydroxylase)
- EXOSC4 (exosome component 4)
- FAAP100 (FA core complex associated protein 100)
- FAM174C (family with sequence similarity 174 member C)
- FAM234A (family with sequence similarity 234 member A)
- FASTK (Fas activated serine/threonine kinase)
- FBXL6 (F-box and leucine rich repeat protein 6)
- FBXW5 (F-box and WD repeat domain containing 5)
- FPGS (folylpolyglutamate synthase)
- GFUS (GDP-L-fucose synthase)
- GNB2 (G protein subunit beta 2)
- GPAA1 (glycosylphosphatidylinositol anchor attachment 1)
- GPR137 (G protein-coupled receptor 137)
- GPS1 (G protein pathway suppressor 1)
- HGS (hepatocyte growth factor-regulated tyrosine kinase substrate)
- HSF1 (heat shock transcription factor 1)
- HSPBP1 (HSPA (Hsp70) binding protein 1)
- ISOC2 (isochorismatase domain containing 2)
- JMJD8 (jumonji domain containing 8)
- JOSD2 (Josephin domain containing 2)
- LMAN2 (lectin, mannose binding 2)
- LMF2 (lipase maturation factor 2)
- LYPLA2 (lysophospholipase 2)
- MAF1 (MAF1 negative regulator of RNA polymerase III)
- MED16 (mediator complex subunit 16)
- METTL26 (methyltransferase like 26)
- MIF (macrophage migration inhibitory factor)
- MLF2 (myeloid leukemia factor 2)
- MLST8 (MTOR associated protein MLST8)
- MPG (N-methylpurine DNA glycosylase)
- MRPL12 (mitochondrial ribosomal protein L12)
- MRPL28 (mitochondrial ribosomal protein L28)
- MRPL38 (mitochondrial ribosomal protein L38)
- MRPL41 (mitochondrial ribosomal protein L41)
- MZT2B (mitotic spindle organizing protein 2B)
- NAGLU (N-acetyl-alpha-glucosaminidase)
- NCLN (nicalin)
- NDUFA11 (NADH:ubiquinone oxidoreductase subunit A11)
- NDUFB7 (NADH:ubiquinone oxidoreductase subunit B7)
- NELFB (negative elongation factor complex member B)
- NME3 (NME/NM23 nucleoside diphosphate kinase 3)
- NOC4L (nucleolar complex associated 4 homolog)
- NUBP2 (NUBP iron-sulfur cluster assembly factor 2, cytosolic)
- PHPT1 (phosphohistidine phosphatase 1)
- PIGQ (phosphatidylinositol glycan anchor biosynthesis class Q)
- POLR2E (RNA polymerase II, I and III subunit E)
- PPP1R16A (protein phosphatase 1 regulatory subunit 16A)
- PTGES2 (prostaglandin E synthase 2)
- PUF60 (poly(U) binding splicing factor 60)
- RAB1B (RAB1B, member RAS oncogene family)
- RBM42 (RNA binding motif protein 42)
- RFNG (RFNG O-fucosylpeptide 3-beta-N-acetylglucosaminyltransferase)
- RHOT2 (ras homolog family member T2)
- RNH1 (ribonuclease/angiogenin inhibitor 1)
- RPUSD1 (RNA pseudouridine synthase domain containing 1)
- SCAMP3 (secretory carrier membrane protein 3)
- SCAND1 (SCAN domain containing 1)
- SCYL1 (SCY1 like pseudokinase 1)
- SDF4 (stromal cell derived factor 4)
- SGTA (small glutamine rich tetratricopeptide repeat co-chaperone alpha)
- SHARPIN (SHANK associated RH domain interactor)
- SLC25A1 (solute carrier family 25 member 1)
- SLC33A2 (solute carrier family 33 member 2)
- SLC4A2 (solute carrier family 4 member 2)
- SLC52A2 (solute carrier family 52 member 2)
- SLC75A1 (solute carrier family 75 member 1)
- SNAPC2 (small nuclear RNA activating complex polypeptide 2)
- SSNA1 (SS nuclear autoantigen 1)
- STUB1 (STIP1 homology and U-box containing protein 1)
- TBL3 (transducin beta like 3)
- TELO2 (telomere maintenance 2)
- TMED1 (transmembrane p24 trafficking protein 1)
- TMEM115 (transmembrane protein 115)
- TMEM129 (transmembrane protein 129, E3 ubiquitin ligase)
- TMEM222 (transmembrane protein 222)
- TMUB1 (transmembrane and ubiquitin like domain containing 1)
- TP53I13 (tumor protein p53 inducible protein 13)
- TPRA1 (transmembrane protein adipocyte associated 1)
- TSSC4 (tumor suppressing subtransferable candidate 4)
- WDR18 (WD repeat domain 18)
- WDR24 (WD repeat domain 24)
- YIF1A (Yip1 interacting factor homolog A, membrane trafficking protein)
- ZFPL1 (zinc finger protein like 1)
- ZNHIT2 (zinc finger HIT-type containing 2)

Gene list: Neurodevelopmental delay-seizures-ophthalmic anomalies-osteopenia-cerebellar atrophy syndrome ORPHA:529665
